gene conversion at mating-type locus
Candida dubliniensis CD36, Gene Ontology annotations

The conversion of the mating-type locus from one allele to another resulting from the recombinational repair of a site-specific double-strand break at the mating-type locus with information from a silent donor sequence. There is no reciprocal exchange of information because the mating-type locus copies information from the donor sequence and the donor sequence remains unchanged.

Identifier: GO:0007534
Synonyms: strand invasion involved in gene conversion at mating-type locus
Parent terms: is a mitotic recombination; is a gene conversion; part of mating type switching
Aspect: biological process
Evidence codes: IEA electronic annotation

Genes annotated directly: acts upstream of or within, IEA (6):
RAD1, MSH2, YBL053, POL1, MSH3, RAD10
